Organism: Candida tropicalis MYA-3404
Source: Gene Ontology annotations
Aspect: molecular function
Evidence codes: IEA electronic annotation

Genes annotated directly: enables, IEA (11):
- PPG1 (putative serine/threonine-protein kinase)
- PPH21 (phosphoprotein phosphatase 2A catalytic subunit)
- PPZ1 (salt homeostasis regulator)
- PTC1 (type 2C protein phosphatase)
- PTC2 (type 2C protein phosphatase)
- PTC4 (type 2C protein phosphatase)
- PTC5 (type 2C protein phosphatase)
- PTC6 (type 2C protein phosphatase)
- PTC7 (type 2C protein phosphatase)
- SIT4
- TPD3 (protein phosphatase 2A structural subunit)

GO term: protein serine/threonine phosphatase activity
Catalysis of the reaction: protein serine phosphate + H2O = protein serine + phosphate, and protein threonine phosphate + H2O = protein threonine + phosphate.
Identifier: GO:0004722
Synonyms: serine/threonine specific protein phosphatase activity
Parent terms: is a phosphoprotein phosphatase activity
